GO term: ribosomal large subunit assembly
Species: Caenorhabditis elegans
Database: Gene Ontology annotations
Description: The aggregation, arrangement and bonding together of constituent RNAs and proteins to form the large ribosomal subunit.
Identifier: GO:0000027
Parent terms: is a protein-RNA complex assembly; part of ribosome assembly; part of ribosomal large subunit biogenesis
Child terms with annotated genes: assembly of large subunit precursor of preribosome (1); mitochondrial large ribosomal subunit assembly (3)
Aspect: biological process
Evidence codes: IBA biological aspect of ancestor; IEA electronic annotation; ISS sequence or structural similarity

Genes annotated directly (8):
- rrsr-1 (Ribosome biogenesis regulatory protein homolog): involved in, ISS
- F10E7.5 (Ribosome assembly factor mrt4): involved in, IEA
- K12H4.3 (Ribosome biogenesis protein BRX1 homolog): involved in, IBA
- rpl-5 (Large ribosomal subunit protein uL18): involved in, IBA
- F55F10.1 (Midasin;VWFA domain-containing protein): involved in, IEA; IBA
- Y54E10A.10 (Ribosome production factor 2 homolog): involved in, IEA
- F45G2.9 (rRNA methyltransferase 2, mitochondrial): involved in, IBA
- nol-53 (Ribosome biogenesis protein NOP53): involved in, ISS; IBA

Further genes annotated to more specific terms (4):
- eif-6 (Eukaryotic translation initiation factor 6)
- mals-1 (Mitochondrial Assembly of ribosomal Large Subunit)
- mtg-1 (CP-type G domain-containing protein;Mitochondrial GTPase 1)
- nsun-2 (Doublecortin domain-containing protein;SAM-dependent MTase RsmB/NOP-type domain-containing protein;tRNA (cytosine(34)-C(5))-methyltransferase)
